Relations of Homo sapiens ASPH in MSigDB transcription factor motif sets, through Pathway Commons

ASPH has its expression controlled by AHR; JUN; LEF1; MEF2A; RORA; SRF; STAT5B.